# PMC6042247-NIHMS966841-supplement-Sup Table 2.xlsx-HALLMARK UV RESPONSE UP xls-PROBE

Organism: Homo sapiens
Source: Enrichr library Rummagene signatures
Set type: gene sets mined from supplementary tables of open-access papers
Resource: https://rummagene.com/

Labelled up (114):
- ALAS1 (5'-aminolevulinate synthase 1)
- ALDOA (aldolase, fructose-bisphosphate A)
- AMD1 (adenosylmethionine decarboxylase 1)
- AP2S1 (adaptor related protein complex 2 subunit sigma 1)
- ARRB2 (arrestin beta 2)
- ASNS (asparagine synthetase (glutamine-hydrolyzing))
- ATF3 (activating transcription factor 3)
- ATP6V1C1 (ATPase H+ transporting V1 subunit C1)
- ATP6V1F (ATPase H+ transporting V1 subunit F)
- BAK1 (BCL2 antagonist/killer 1)
- BCL2L11 (BCL2 like 11)
- BID (BH3 interacting domain death agonist)
- BMP2 (bone morphogenetic protein 2)
- BSG (basigin (Ok blood group))
- BTG1 (BTG anti-proliferation factor 1)
- BTG2 (BTG anti-proliferation factor 2)
- CASP3 (caspase 3)
- CCK (cholecystokinin)
- CCND3 (cyclin D3)
- CCNE1 (cyclin E1)
- CDC34 (cell division cycle 34, ubiquitin conjugating enzyme)
- CDC5L (cell division cycle 5 like)
- CDK2 (cyclin dependent kinase 2)
- CDKN1C (cyclin dependent kinase inhibitor 1C)
- CDKN2A (cyclin dependent kinase inhibitor 2A)
- CDKN2B (cyclin dependent kinase inhibitor 2B)
- CDO1 (cysteine dioxygenase type 1)
- CEBPG (CCAAT enhancer binding protein gamma)
- CHKA (choline kinase alpha)
- CLCN2 (chloride voltage-gated channel 2)
- CLTB (clathrin light chain B)
- CNP (2',3'-cyclic nucleotide 3' phosphodiesterase)
- CREG1 (cellular repressor of E1A stimulated genes 1)
- CYB5B (cytochrome b5 type B)
- CYB5R1 (cytochrome b5 reductase 1)
- CYP1A1 (cytochrome P450 family 1 subfamily A member 1)
- DDX21 (DExD-box helicase 21)
- DGAT1 (diacylglycerol O-acyltransferase 1)
- DNAJA1 (DnaJ heat shock protein family (Hsp40) member A1)
- DNAJB1 (DnaJ heat shock protein family (Hsp40) member B1)
- E2F5 (E2F transcription factor 5)
- EIF5 (eukaryotic translation initiation factor 5)
- EPHX1 (epoxide hydrolase 1)
- FEN1 (flap structure-specific endonuclease 1)
- FKBP4 (FKBP prolyl isomerase 4)
- FMO1 (flavin containing dimethylaniline monoxygenase 1)
- FOS (Fos proto-oncogene, AP-1 transcription factor subunit)
- FOSB (FosB proto-oncogene, AP-1 transcription factor subunit)
- FURIN (furin, paired basic amino acid cleaving enzyme)
- GCH1 (GTP cyclohydrolase 1)
- GGH (gamma-glutamyl hydrolase)
- GLS (glutaminase)
- GPX3 (glutathione peroxidase 3)
- GRINA (glutamate ionotropic receptor NMDA type subunit associated protein 1)
- GRPEL1 (GrpE like 1, mitochondrial)
- H2AX (H2A.X variant histone)
- HMOX1 (heme oxygenase 1)
- HYAL2 (hyaluronidase 2)
- ICAM1 (intercellular adhesion molecule 1)
- IGFBP2 (insulin like growth factor binding protein 2)
- IL6ST (interleukin 6 cytokine family signal transducer)
- IRF1 (interferon regulatory factor 1)
- JUNB (JunB proto-oncogene, AP-1 transcription factor subunit)
- KLHDC3 (kelch domain containing 3)
- LYN (LYN proto-oncogene, Src family tyrosine kinase)
- MAOA (monoamine oxidase A)
- MARK2 (microtubule affinity regulating kinase 2)
- MGAT1 (alpha-1,3-mannosyl-glycoprotein 2-beta-N-acetylglucosaminyltransferase)
- MMP14 (matrix metallopeptidase 14)
- MRPL23 (mitochondrial ribosomal protein L23)
- NFKBIA (NFKB inhibitor alpha)
- NPTX2 (neuronal pentraxin 2)
- NR4A1 (nuclear receptor subfamily 4 group A member 1)
- NUP58 (nucleoporin 58)
- NXF1 (nuclear RNA export factor 1)
- PARP2 (poly(ADP-ribose) polymerase 2)
- PDAP1 (PDGFA associated protein 1)
- POLE3 (DNA polymerase epsilon 3, accessory subunit)
- POLG2 (DNA polymerase gamma 2, accessory subunit)
- POLR2H (RNA polymerase II, I and III subunit H)
- PPAT (phosphoribosyl pyrophosphate amidotransferase)
- PPIF (peptidylprolyl isomerase F)
- PPP1R2 (protein phosphatase 1 regulatory inhibitor subunit 2)
- PPP1R2B (PPP1R2 family member B)
- PPP1R2P1 (protein phosphatase 1 regulatory inhibitor subunit 2 pseudogene 1)
- PPT1 (palmitoyl-protein thioesterase 1)
- PRKACA (protein kinase cAMP-activated catalytic subunit alpha)
- PRKCD (protein kinase C delta)
- PRPF3 (pre-mRNA processing factor 3)
- PSMC3 (proteasome 26S subunit, ATPase 3)
- PTPRD (protein tyrosine phosphatase receptor type D)
- RAB27A (RAB27A, member RAS oncogene family)
- RFC4 (replication factor C subunit 4)
- RHOB (ras homolog family member B)
- RPN1 (ribophorin I)
- RXRB (retinoid X receptor beta)
- SELENOW (selenoprotein W)
- SLC25A4 (solute carrier family 25 member 4)
- SLC6A8 (solute carrier family 6 member 8)
- SOD2 (superoxide dismutase 2)
- SPR (sepiapterin reductase)
- SQSTM1 (sequestosome 1)
- STARD3 (StAR related lipid transfer domain containing 3)
- STIP1 (stress induced phosphoprotein 1)
- STK25 (serine/threonine kinase 25)
- TAP1 (transporter 1, ATP binding cassette subfamily B member)
- TARS1 (threonyl-tRNA synthetase 1)
- TFRC (transferrin receptor)
- TGFBRAP1 (transforming growth factor beta receptor associated protein 1)
- TST (thiosulfate sulfurtransferase)
- TYRO3 (TYRO3 protein tyrosine kinase)
- UROD (uroporphyrinogen decarboxylase)
- WIZ (WIZ zinc finger)
- YKT6 (YKT6 vesicular SNARE protein)

Study: PMC6042247
